Transcription factor: ARNT2 (aryl hydrocarbon receptor nuclear translocator 2)
Species: Homo sapiens
Database: ChEA3 tissue library, retina
Content: genes co-expressed with the factor in samples of this tissue

Co-expressed genes (300):
TBC1D14, TMEM98, DUSP4, FLRT3, IDH2, PRDM16, TSPAN6, DVL3, SLC2A12, VGLL4, NANOS1, SOSTDC1, DAAM2, SOX9, SPG21, CLDN19, SLC13A3, IVD, MFRP, H6PD, TMEM235, LHFPL6, C22orf31, MYRF, PLXNB1,
ZBED3, MAB21L2, ABCA2, APLP1, BMP7, SERPINE3, TMEM164, ATP5PBP5, SERPINF2, SLC45A2, TMEM255A, BMF, STRIP2, GULP1, OPCML, COL8A2, STIM2, MAGED1, SERPINF1, MITF, CD276, PLD5, PTK2B, ASB12, GSX2,
IL17RD, ABR, LIPE, EPB41L4B, DIPK1A, SOX10, GSPT2, AKT2, PITPNA, NCAM2, KREMEN1, HOMER2, PPFIBP2, CRISPLD1, SLC19A1, PRSS33, CYP27A1, TYR, SLC2A1, GRAMD4, SFRP5, TSPAN5, RFTN1, PMEL, TEX2,
GYG2, TTLL4, ERMN, RPRM, RNF103, DENND1C, ABHD4, KLHDC10, PLTP, CDH3, KLHDC8B, CDO1, FADS2, SUFU, COMMD6, TPRN, SDC2, BTC, HAND2, TUBB4A, PDPN, COLEC12, SMO, CABCOCO1, SLC5A6,
LRRN2, TMEM151A, NHERF1, MED24, FOLR1, SEMA4G, SLC7A8, CBX3P7, STIM1, PRMT6, NOG, AGPAT1, CLCN2, TYRP1, GPR143, BEST1, REEP5, MAN2A1, PLXNB3, SLC16A14, TRPM3, PIP5K1C, NEO1, LPCAT3, PBX3,
ENPP2, SLC46A1, S1PR5, TSPAN15, GRAMD2B, GGA2, TATDN2, CTC-435M10.3, NFIX, TMEM86A, AXIN2, RP11-326A19.5, GSTA1, SLC30A10, TBPL1, STK24, FAM13A, CSPG5, RXRB, NFE2L3P1, TSPYL3, NPC2, BDH2, PHETA2, TGDS,
SEMA4A, ZNF511-PRAP1, IFTAP, SPNS2, TNFRSF14, C8orf88, ST3GAL4, H1-9P, MMEL1, SESN3, SHISA5, DOK4, BAIAP2L2, C14orf180, AHCYL2, CDKN1C, SIRT2, CCDC8, DHRSX, PSKH1, VPS33B, CLIC3, SH3BGRL, EPHX3, TMEM125,
RAB38, CSF1R, PIGS, KLK11, MEST, FAM174B, RHOBTB2, SULT1A2, RUSF1, ASAP3, LAMA2, UNC13D, TSPAN13, CYB5R2, PRKCQ, YIPF3, NAGLU, LRRC20, OCA2, DELE1, CDK18, SCARB1, CPZ, FEZ2, PLCD1,
TCTN3, SLC4A2, CTNNAL1, CD79A, PI4K2A, ARSD, CLTRN, TUBA8, SHBG, NKIRAS2, ENTPD8, SSR2, WBP1L, OSTC, GALNT1, CDHR5, ERF, ALDH9A1, PYGM, OR51E2, AC011043.1, RP11-673E1.3, ACOX2, METTL9, ATRAID,
CA9, CARNS1, HORMAD2, SLC2A10, NTNG1, NCCRP1, LGALS3BP, KCNQ4, CSNK1E, DUSP15, MMS19, MPDU1, MFAP3L, MEIS3P2, TMEM51, BAIAP2, CD79B, RCCD1, ASPG, TDRP, TRPV4, MAGEH1, CCDC97, GABARAP, SPNS3,
AC007325.2, PPP1R14A, APH1A, CSTB, ADSS1, TRPC4, GCA, AP1S2, FUZ, SLC26A7, RAB27A, ZMYND15, DUSP16, VPS39, CERS1, CRB3, ACY1, TMEM8B, CPVL, TRAFD1, RBP1, TBC1D13, LCN12, GPX7, CADM4,
HACL2, KIF26B, EFHC2, LCNL1, SULT1A3, C1R, SLC39A12, MAN1C1, THRA, CLEC18A, AQP1, SLC29A4, DHCR7, TSPAN10, HEXA, AAR2, CST3, TMEM191B, NPFFR1, PRXL2A, LINC03040, COX4I2, ZCCHC3, ZDHHC9, PRSS30P
